Organism: Homo sapiens
Source: DisGeNET, curated associations
Class: Disease or Syndrome

Associated genes (5):
- ANK3 (ankyrin 3): score 0.30; CTD; 1 papers
- CAT (catalase): score 0.30; CTD; 1 papers
- NOS1 (nitric oxide synthase 1): score 0.30; CTD; 1 papers
- RPS6KA1 (ribosomal protein S6 kinase A1): score 0.30; CTD; 1 papers
- BPIFA1 (BPI fold containing family A member 1): score 0.30; CTD; 1 papers

Disease: Alcohol Related Neurodevelopmental Disorder
UMLS: C0814154
